Organism: Homo sapiens
Source: ChIP-Atlas target genes
Method: ChIP-seq peaks within 5 kb of the transcription start site, averaged over public experiments; at most 1,000 genes are listed

Genes ranked by mean peak score (1000):
WDR74 MTFR2 UFD1 CDC45 SKIC2 NELFE SCYL3 MTRNR2L1 ING4 SCNM1 LYSMD1 SLX1B SLX1A BOLA2B BOLA2 TMEM107 MED15 CCDC61 BOLA2-SMG1P6 SLC39A1 CRTC2 VCPIP1 C8orf44-SGK3 RBM34 RPL32
SHKBP1 YJU2 TMEM94 WDR83OS WDR83 MAN2B1 FEM1A DDX49 COPE SP2 PPIL2 SIRT4 CD2BP2 MRPL24 SNRPB2 CCDC174 RPS19 LMAN2 CHMP4B ATG4C BROX AIDA SF3B5 SSR3 FAM32A
HIPK1 NMT1 DCAKD DDX23 ARB2A CLN3 APOBR MMACHC CCDC163 CCDC137 RPS27 RAB13 AP2S1 SPRTN EXOC8 FICD GATAD2A CSTF1 AURKA TM9SF4 ELF2 ZNF317 RPL37 POLR2J3 HEXIM1
EXOC4 HIKESHI KLHL18 KIF9 INVS ERP44 ZNF180 ERVH48-1 WBP1L UFC1 PGBD4 EMC7 CCDC116 TSSK6 NDUFA13 FRG2C PAFAH2 PCM1 AKIRIN2 TSNAXIP1 RANBP10 TMEM208 FBXL9P GSPT1 NPAS4
CHCHD5 SNRPE POLDIP3 VPS41 CLPB VPS4B SYF2 WDR46 PFDN6 DYNC1I2 PHF12 VPS33A TCP1 MRPL18 ZNF595 ZFAND3 GABPB2 FLAD1 MTMR9 TTC13 ZNF384 COX7C NUP214 H3-3B FRG1
GTF2H4 MON1B NUDT13 EDEM2 RPS14 SLBP GNPAT FSAF1 GPR137 KTI12 KHDC4 UGGT1 ULK4 UBR2 PCP2 RPS3A STK35 BOD1 RPS6 MEIOSIN FBXO46 PRCC GSK3A XAB2 UNK
TMEM186 PMM2 BLOC1S5 UGP2 FBXL19 SZRD1 INO80C PDE12 PHB1 ZNF444 SASS6 TAF2 CDK11B WIPF2 SLC39A9 ERH LARS1 TMEM115 TEPSIN RBSN NDUFAF8 TRAPPC6A BLOC1S3 RNF121 LOC100133315
AURKAIP1 RAD50 CALCOCO1 C19orf67 MEIS1 CBLL1 RMND1 DCPH1 CDK11A SRSF7 DDX21 MMUT CENPQ CYB561D1 TOR1A PTPN6 C12orf57 ERV3-1-ZNF117 ERV3-1 TPRKB NPRL2 CYB561D2 IFT70B ZNF169 PPP1R11
DPP3 MRPL27 EME1 ZNF140 SZT2 MED8 CTU1 CALR3 C19orf44 TNPO3 PHKG2 RNF4 USP36 DUX4 CYBC1 DNAJC14 VTA1 NMBR C19orf53 ADPRHL1 GTPBP6 DUSP28 ANKMY1 UBE3B RAB11B
TAF12 AHCYL2 RAB5C WASF2 TOP3A SMCR8 PTBP1 IFRD2 UMAD1 RCC1 PNPO PSMC5 G3BP1 FTSJ3 CCDC28A FBXW11 UQCC4 DNAJB4 SLC25A32 FASTKD1 DCAF13 ZNF277 DOCK4 LTN1 PRR14
ZNF133 SIRT2 NFKBIB RPS7 TXNL4B DHX38 RPL27 MRPS18B ZNF226 AATF USE1 ZNF227 PEX14 DFFA LLPH GRWD1 CRADD DLX3 ZNF225 SLC35B4 PPP1R12B CWC25 EXOC1 TM2D1 EIF2AK3
PSENEN LIN37 IQSEC3 ZNF701 SYMPK ST3GAL2 FOXA3 MTERF1 GOLGA3 MTRNR2L2 MSH3 DHFR RNF181 TFPT SACM1L PRPF31 RPL6 DARS2 CENPL NCBP2AS2 NCBP2 BPGM BANP ISY1-RAB43 ISY1
TSLIG1 RBBP4 ARPC3 ZSCAN5A WDPCP MDH1 ZFYVE1 SLC39A11 ZNF417 PSMD4 NUDCD1 RPS3 VAMP7 SCAMP2 TMEM59 TMEM258 FEN1 STXBP5 XKR7 INCENP IMP4 VMA22 VIPAS39 AHSA1 C6orf89
CLPTM1 NFKBIL1 DDX39B ATP6V1G2 RPL12 LRSAM1 SLC38A10 PCGF2 NTAN1 NOL10 NCAM2 RBM3 FDXR PRORP PPP2R3C ATG9B ABCB8 TTF1 CFAP77 SLC4A2 CDK5 SMUG1 CWC22 BZW1 VPS13B
ZNF92 STYXL1 GLYCTK TOR1AIP2 TOR1AIP1 LYPLA2 FAAP24 CEP89 GATB ZDHHC5 GTF2A1 VPS50 HEPACAM2 SF3B6 FAM228B XRCC4 TMEM167A SLC29A3 MED11 DYNC2I2 CFAP410 PSMB5 SF3B2 GAL3ST3 CSNK1G1
RPL38 C6orf62 RACGAP1 TAF1A RTF2 TMTC3 CEP290 RAB1A LCMT1 TINF2 CHFR TNNT1 ZSWIM3 ACOT8 TAOK3 SUDS3 TMEM38A SMIM7 NUDT5 CDC123 RPL34 ZDHHC6 VTI1A ZNF408 ARHGAP1
RPL31 ZC3H10 RPL41 INTS9 HMBOX1 RFWD3 TSSC4 CCDC200 CDIN1 SSBP1 NSUN3 DHFR2 GBA1 SMG7 KICS2 PEX12 THAP5 DNAJB9 CYB5R4 KAT7 RPS27A CLHC1 KATNB1 PIGBOS1 PIGB
CHMP1B GAPVD1 FANCF EIF1AD BANF1 BRCA1 ARMC5 ZNF688 ZFPL1 CATSPERH CDCA5 SEC24C FYRD1 IPPK ZBTB4 SLC35G6 POLR2A FAM168A ZNF611 PIGC TTC14 RPS26 ZNFX1 CHD8 ZNF687
TMEM33 MRM1 RBBP5 TTI2 COX14 HPS5 GTF2H1 DPAGT1 C2CD2L TMEM234 EIF3I ITGB3BP EFCAB7 ATP6V0D1 AGRP ZNF766 ZNF460 DDOST RBM8A RECQL GOLT1B OTUB1 TMEM160 MIA3 TMBIM4
SUGP1 MAU2 RAPGEF6 DNAJA3 WWOX WASHC2C EIF4A1 ZNF343 NFYC DHX8 ZNF100 TMEM101 ZNF430 LOC102724652 CRYAA RPL23 RABGEF1 PRRG2 NOSIP CGGBP1 VPS52 RPS18 SDHD SAP30BP RECQL5
NOL8 CENPP ANAPC5 KRABD5 ZNF845 H4C3 H1-6 NDUFS2 ADAMTS4 HEATR1 CRYM DAZAP2 PES1 ZDHHC24 ACTN3 TMEM248 EBNA1BP2 CFAP57 RSU1 SLC25A53 MTR AMD1 ZNF622 NOL11 ANXA4
AAK1 STAM2 CELSR3 SEC14L1 PSMA4 ZKSCAN1 WBP1 UBL7 INO80B KRIT1 ANKIB1 TEN1 AP1M1 ACOX1 TBL3 TTC16 PTRH1 EIF2B5 B3GALT4 TMBIM6 TRMT6 MCM8 RBM48 PEX1 NME7
BLZF1 MYL12B ZNF654 MPDU1 LOC100996842 CD68 NARS1 ZNF552 RPA2 RPL26 NFATC2IP RAG2 IFTAP PHB2 ENO1 TRIP4 UNC45A HDDC3 NAT1 TFB2M MCRS1 CNST PSMD14 LSM8 UBOX5
FASTKD5 TADA3 PIGO ARPC4-TTLL3 ARPC4 MRPL44 STK4 LRIF1 YWHAB C2orf42 ADAMTSL5 DCLRE1C NSUN5 PABPC1 NCDN KIAA0319L MTIF2 MITD1 TRIM11 RNF151 SART3 ISCU PEX16 LARGE2 EIF3D
GTF2H3 EIF2B1 VAC14 RPL19 CACNB1 FBXO38 MCUR1 IGBP1 GADD45B SEC31A FCF1 AREL1 ENOX2 USP8 PHF23 RBM19 ZNF211 KNTC1 UBXN4 ZSWIM8 VPS33B CHCHD1 MED24 GALNT7 DHDDS
TIAL1 TRMT112 PRDX5 NLK DR1 UBXN8 TMEM222 RPL29 NDUFA2 IK ZNF765-ZNF761 ZNF765 PIGW MYO19 UBE4A TPR ODR4 ZNF189 MRPL50 TTC1 STIL KIFC1 TOMM40 MRE11 ANKRD49
MLX COASY ACYP2 LY6G5B GPANK1 CSNK2B C6orf47 RPSA MRPL52 RPIA ZNF221 VPS72 ZRANB2 ZNF74 RRN3 RBL1 ELAC2 PEX26 KLHL20 CACYBP TM9SF1 WHR1 DXO ARPC1A HDAC8
HGS ARL16 TMEM70 FRG2 ELOC OS9 ZNF230 DPM2 SFSWAP NDUFS3 KBTBD4 WDR3 GOSR2 GDAP2 USF1 SLC35A1 SAP30L NAGLU KIF3B ZBTB3 VPS8 ZNF101 RNPS1 GTPBP10 ATP13A1
KCTD5 ZNF668 ZNF646 STK11IP LENG8 PPP4R3B NUP153 GDAP1 METTL3 UBA52 RPL23A RAB34 HSP90AB1 SRSF3 TDG KIF2A RPS27L TRIP10 GPR108 ZNF24 ZNF468 ATR GABPA ATP5PF MARS1
DDX56 ARHGAP9 CXXC1 IQCH AAGAB ALG14 METTL6 EAF1 ZNF512 NCLN MLEC MINDY3 PSMC2 DNAJC2 COA6 TBP PSMB1 PAAF1 MAP1LC3B FBXO31 COG3 COA4 SLC35B3 TRAF7 TAF1D
BKGD NUDCD3 LAS1L TMX2 MED19 CCZ1B ZNF684 TXNIP EIF1B COMMD6 TRUB1 TSG101 OBI1 SLX4IP MKKS UCKL1 CCNDBP1 SART1 SETD4 NUP155 LRRC59 METTL18 FIRRM SUPT6H SDF2
DYNLT2 ERMARD TOGARAM1 KLHL28 GABARAP ZNF436 TRNAU1AP PCNX3 NARF MAP3K11 NCSTN COPA KIF18B RBM12 CPNE1 RPS5 MTRF1 TOMM6 PNKD AAMP SLC25A46 TAF1C ADAD2 PEF1 CARS1
ZNF165 SUPT16H SERPIND1 ZCCHC7 UBQLN4 LAMTOR2 GRPEL2 RPL18A CLP1 CHCHD2 TPGS1 COPZ1 PRKCSH ODAD3 BTRC DCAF7 UTP25 SERP1 EIF2A SAMD10 PRPF6 IFT70A CEP162 MOCS3 DPM1
ZNF787 ZMYND12 PPCS ETFDH CCDC30 C4orf46 USP48 TFIP11 MEIG1 DDT SNX16 FANCD2 UTP3 TBC1D10B MYL11 MRPL54 C10orf143 ATG7 APBA3 LENG1 RPL11 ZNF587 ZNF397 BAG6 APOM
TRUB2 NOL12 COQ4 SLC3A2 ZMAT2 HARS2 HARS1 EPB41 TMEM102 SP1 FGF11 LUC7L KAT5 UTP11 TPX2 C1orf74 DBT SHOX2 RSRC1 FBXW2 LRRC8A KYAT1 PICK1 ING3 NOP16
HIGD2A VPS25 TMUB2 SPG7 POC1A COL23A1 RPL13A UTP18 MBTD1 WRAP73 TP73 TOP3B PRRC2B TTC23 LRRC28 RNF20 INSM2 EEF2 SND1 SLC25A38 TPM3 MDP1 CHMP4A RBM28 SLC25A44
DPH2 ATP6V0B TSC2 NTHL1 TMEM209 SSMEM1 ZNF335 SNX1 JPT1 CIAO2A ZBTB37 TRIM35 PTK2B MRPS23 PPRC1 ZAR1L BRCA2 ZNF600 ZNF268 SF3A3 GARS1 ZNF557 CCDC124 MVB12A SNIP1
PARG DNALI1 RPF1 ATP6V1H TRAFD1 INTS4 PTPN11 HDDC2 CCAR2 C8orf58 SCAMP3 CCDC90B DDX42 CCNT1 CCDC47 PEMT NIP7 COG8 NMRAL1 HMOX2 ZNF235 SPHK2 RPL18 SACK1E EIF3H
ZNF708 ZNF26 MKRN1 XPC LSM3 RPS24 POLR3A NAGK THAP1 UBAP2L LTAP1 ZNF791 ZNF490 PDE6D COPS7B SMG8 KBTBD6 RMDN2 WDHD1 TVP23B SOCS4 MRPL34 MICOS13 HSD11B1L DDA1
MKNK1 MIEN1 ASCC2 WWP2 TNFAIP1 IFT20 TIMM17A ZNF383 FAM219A DNAI1 TAF8 CCND3 JOSD2 ASPDH NUTM1 NOP10 ZBTB17 VMP1 PTRH2 CSPP1 COPS5 SUPT7L SLC4A1AP LIN28A CIC

Factor: ELF4 (E74 like ETS transcription factor 4)
